Benign recurrent intrahepatic cholestasis 1
Homo sapiens, Enrichr library Rare Diseases AutoRIF ARCHS4 Predictions

Set type: genes associated with a disease
Resource: https://amp.pharm.mssm.edu/geneshot/

Genes (200):
PCK1, C5, TMBIM1, AADAC, PLCB3, LRP5, MLXIPL, NR1I2, PROC, FTCD, CERS2, CREB3L3, MTND4P20, SLC38A3, LAMP1, TMT1A, FMO5, VTN, ABCG8, A1CF, MBL2, ACOX2, IL13RA1, ZDHHC5, HPX,
POR, UGT2A3, AMBP, ACSM5, PLA2G12B, MYO1D, UROC1, PCYT2, AKR7A3, HPR, CYP4F12, RP11-400G3.5, H6PD, GNA11, ST14, CYP2C8, HDLBP, HSD17B6, CFB, C6, MGAT4B, AGXT, KHK, SDF4, CYP27A1,
SLC39A7, MTTP, ITIH2, RP5-966M1.6, C8A, SEC16B, C4B_2, C3, STEAP3, HNF4A, NUCB1, ARG1, SDC1, SEC61A1, C9, AKR1C4, SLC22A7, BAAT, GLYCTK, FGA, CYP2D6, PLG, SLCO1B1, SERINC2, ORM1,
OTC, ENTPD8, UGT2B10, PRODH2, MAT1A, UGT2B7, APOC4-APOC2, ITIH4, SERPINF2, ALB, UGT1A4, SELENOP, EPHX1, FGB, GJB1, CES2, MOGS, CYP2C18, CYP4F2, C1S, FABP1, F13B, SURF4, AFM, CFHR5,
CFH, HGFAC, HAO1, C2, C4A, PC, PRAP1, ESRRA, DPYS, FGG, C8B, SLC27A2, SERPINC1, MST1, ENTPD5, TDO2, F11, RETSAT, TMEM63B, CPB2, C4BPA, NFE2L1, APOC2, APOC3, SLC2A2,
SLCO2B1, F2, PON1, PLXNB2, ANG, SLC39A5, EPS8L2, SLC39A14, F9, NR1H4, KNG1, AOX1, ASGR2, ADH1C, CCL15-CCL14, CES1, CGN, HPD, ADH1A, APOC1, PAH, CDC42BPB, ANPEP, CYP2E1, MOGAT2,
ITIH3, HPN, SLC22A1, SERPIND1, SEMA4G, P4HB, AGT, ALDH4A1, ASL, APOA5, TF, CYP2C9, CFHR4, ADH6, F7, SLC17A4, GBA3, CNOT12, ORM2, G6PC1, RRBP1, INHBC, SLC25A47, C4B, C3P1,
ATRN, ERBB3, GYS2, MTARC2, SLC28A1, PCK2, NAT2, CLRN3, ANGPTL3, SAA4, CYP4A11, GLUD1, APOH, FGL1, C1orf115, ALDOB, TSPAN8, SERPINA4, HGD, ITIH1, HP, CTNND1, CYP2J2, UGT2B4, SERPINA1
